Virus MINT Protein-Viral Protein Interactions
Organism: Homo sapiens
Source: Harmonizome
Interactions between viral and human proteins manually curated from literature

P04324: AP1B1, HCK, MAP3K5
  viral protein derived from Human immunodeficiency virus type 1 (isolate 12) (Virus MINT)
P20639: EIF2AK2
  viral protein derived from Vaccinia virus (strain Copenhagen) (Virus MINT)
P69284: IFIH1
  viral protein derived from Sendai virus (strain Fushimi) (Virus MINT)
P03206: ENOX2, GPRASP1
  viral protein derived from Epstein-Barr virus (strain B95-8) (Virus MINT)
P00524: PPP2CA
  viral protein derived from Rous sarcoma virus (strain Schmidt-Ruppin A) (Virus MINT)
P03205: GRN
  viral protein derived from Epstein-Barr virus (strain GD1) (Virus MINT)
P04015: BRD4, KAT2B, SMN1
  viral protein derived from Human papillomavirus type 11 (Virus MINT)
P03230: EGFL7, RABAC1, TRADD, ZMYND11
  viral protein derived from Epstein-Barr virus (strain B95-8) (Virus MINT)
P06422: CEBPA, CEBPB, EP300, NAP1L1
  viral protein derived from Human papillomavirus type 8 (Virus MINT)
P03199: GRN
  viral protein derived from Epstein-Barr virus (strain B95-8) (Virus MINT)
P08160: CASP8
  viral protein derived from Autographa californica nuclear polyhedrosis virus (Virus MINT)
P03259-1: PSMC5
  viral protein derived from Human adenovirus 12 (Virus MINT)
P03119: KAT2B
  viral protein derived from Human papillomavirus type 6b (Virus MINT)
P03101: IPO5, KPNA2, KPNB1, TNPO1
  viral protein derived from Human papillomavirus type 16 (Virus MINT)
P68834: PPP2CA
  viral protein derived from Murine polyomavirus (strain 3) (Virus MINT)
P04013: GADD45GIP1, MAN2B1, PATZ1, TINAGL1
  viral protein derived from Human papillomavirus type 11 (Virus MINT)
P04325: UBC
  viral protein derived from Human immunodeficiency virus type 1 (isolate 12) (Virus MINT)
P03105: PATZ1, TINAGL1
  viral protein derived from Human papillomavirus type 1a (Virus MINT)
P03204: FBLN5, PSMA3, SELENOP, VWF
  viral protein derived from Epstein-Barr virus (strain B95-8) (Virus MINT)
P21605: CAPRIN1, G3BP1, UBE2L6
  viral protein derived from Vaccinia virus (strain Western Reserve / WR) (Virus MINT)
P11207: DDB1, STAT2
  viral protein derived from Simian virus 5 (strain W3) (Virus MINT)
P29882: ARHGEF10L, PICK1
  viral protein derived from Epstein-Barr virus (strain B95-8) (Virus MINT)
P17383: BRD4
  viral protein derived from Human papillomavirus type 31 (Virus MINT)
P26663: PKM
  viral protein derived from Hepatitis C virus genotype 1b (isolate BK) (Virus MINT)
P69277: PIK3R1
  viral protein derived from Influenza A virus (strain A/Aichi/2/1968 H3N2) (Virus MINT)
P03227: ELF2, FBLN5
  viral protein derived from Epstein-Barr virus (strain B95-8) (Virus MINT)
P68951: NPM1, SET
  viral protein derived from Human adenovirus 5 (Virus MINT)
P26664: HSP90AA1, STAT1
  viral protein derived from Hepatitis C virus genotype 1a (isolate 1) (Virus MINT)
P22575: CD4, LCK, LYN
  viral protein derived from Saimiriine herpesvirus 2 (strain 488) (Virus MINT)
P30119: PPP1CA
  viral protein derived from Epstein-Barr virus (strain B95-8) (Virus MINT)
